Diabetes mellitus autosomal dominant type II (disorder)
Homo sapiens, DisGeNET, all sources

UMLS: C0342277
Class: Disease or Syndrome

Score 0.3 or more (1):
GCK

Score 0.1 to 0.3 (1):
- ABCC8 (ATP binding cassette subfamily C member 8)

Score below 0.1, mostly text-mined (6):
- HNF4A (hepatocyte nuclear factor 4 alpha)
- GCG (glucagon)
- GCKR (glucokinase regulator)
- PDX1 (pancreatic and duodenal homeobox 1)
- HNF1A (HNF1 homeobox A)
- TGFB1 (transforming growth factor beta 1)
